Proteins Involved in Pathogenesis of Arrhythmogenic Right Ventricular Cardiomyopathy
Homo sapiens, Enrichr library Elsevier Pathway Collection

Set type: genes taking part in a curated pathway
Resource: http://www.transgene.ru/disease-pathways/

Genes (21):
- TTN (titin)
- ARVD6 (arrhythmogenic right ventricular dysplasia 6)
- RPSA (ribosomal protein SA)
- GJA1 (gap junction protein alpha 1)
- PKP2 (plakophilin 2)
- PPARG (peroxisome proliferator activated receptor gamma)
- CTNNB1 (catenin beta 1)
- TMEM43 (transmembrane protein 43)
- JUP (junction plakoglobin)
- LMNA (lamin A/C)
- INS (insulin)
- RYR2 (ryanodine receptor 2)
- LMNB1 (lamin B1)
- CMD1F
- EMD (emerin)
- TGFB3 (transforming growth factor beta 3)
- PPP1R13L (protein phosphatase 1 regulatory subunit 13 like)
- DSG2 (desmoglein 2)
- DSP (desmoplakin)
- DSC2 (desmocollin 2)
- PLN (phospholamban)
